thromboxane A2 receptor activity
Homo sapiens, Gene Ontology annotations

Combining with thromboxane A2 (TXA(2)) and transmitting the signal across the membrane to activate an associated G-protein.

Identifier: GO:0004961
Synonyms: TXA(2) receptor activity; TXA2 receptor activity
Parent terms: is a thromboxane receptor activity
Aspect: molecular function
Evidence codes: IBA biological aspect of ancestor; TAS traceable author statement

Genes annotated directly (1):
- TBXA2R (thromboxane A2 receptor): enables, TAS PMID:8119956; IBA
